Organism: Sus scrofa
Source: Gene Ontology annotations
Aspect: biological process
Evidence codes: IBA biological aspect of ancestor; IEA electronic annotation

Genes annotated directly (2):
- FAXDC2 (fatty acid hydroxylase domain containing 2): involved in, IBA
- HMGCR (3-hydroxy-3-methylglutaryl-CoA reductase): involved in, IBA

Genes annotated directly: involved in, IEA (5):
PMVK LBR TM7SF2 DHCR7 SQLE

Further genes annotated to more specific terms (16):
ARV1, CES1, CH25H, DHCR24, FDFT1, FDPS, HMGCS1, HSD17B7, INSIG1, INSIG2, LOC100625049, LSS, MSMO1, MVD, MVK, SC5D

GO term: sterol biosynthetic process
The chemical reactions and pathways resulting in the formation of sterols, steroids with one or more hydroxyl groups and a hydrocarbon side-chain in the molecule.
Identifier: GO:0016126
Synonyms: sterol anabolism; sterol biosynthesis; sterol formation; sterol synthesis
Parent terms: is a steroid biosynthetic process; is a sterol metabolic process
Child terms with annotated genes: cholesterol biosynthetic process (20); zymosterol biosynthetic process (9)
